hypogonadotropic hypogonadism 24 without anosmia
Xenopus tropicalis, Alliance of Genome Resources disease annotations

A hypogonadotropic hypogonadism that has material basis in homozygous or compound heterozygous mutation in the FSHB gene on chromosome 11p14.

Identifier: DOID:0090088
Synonyms: HH24; hypogonadotropic hypogonadism 24 with or without anosmia; isolated follicle-stimulating hormone deficiency; isolated FSH deficiency
Parent terms: is a autosomal recessive disease; is a hypogonadotropic hypogonadism; is a oligospermia
Evidence codes: IEA electronic annotation

Associated genes (1):
- fshb (follicle stimulating hormone subunit beta): implicated via orthology, IEA based on FSHB (Hsa)
